error-prone translesion synthesis
Pseudomonas aeruginosa PAO1, Gene Ontology annotations

The conversion of DNA-damage induced single-stranded gaps into large molecular weight DNA after replication by using a specialized DNA polymerase or replication complex to insert a defined nucleotide across the lesion. This process does not remove the replication-blocking lesions and causes an increase in the endogenous mutation level. For example, in E. coli, a low fidelity DNA polymerase, pol V, copies lesions that block replication fork progress. This produces mutations specifically targeted to DNA template damage sites, but it can also produce mutations at undamaged sites.

Identifier: GO:0042276
Synonyms: mutagenic PRR
Parent terms: is a translesion synthesis
Aspect: biological process
Evidence codes: IBA biological aspect of ancestor

Genes annotated directly (1):
- dinB (DNA polymerase IV): involved in, IBA
